Familial Thoracic Aortic Aneurysm 7
Rattus norvegicus, Rat Genome Database disease ontology annotations

Identifier: DOID:9006750
Synonyms: AAT7; AORTIC DISSECTION, FAMILIAL, WITH OR WITHOUT AORTIC ANEURYSM
Parent terms: is a thoracic aortic aneurysm
Evidence codes: ISO sequence orthology

Genes annotated directly (1):
- Mylk (myosin light chain kinase): ISO from OMIM; ISO from ClinVar PMID:11029314
